Phenotype: Dislocated radial head
Species: Homo sapiens
Database: Human Phenotype Ontology gene annotations
Description: A dislocation of the head of the radius from its socket in the elbow joint.
Identifier: HP:0003083
Synonyms: Congenital radial head dislocation; Dislocated radius; Dislocation of radial head; Dislocation of the radial head; Radial dislocation; Radial head dislocation
Parent terms: is a Elbow dislocation; is a Abnormality of the radial head; is a Abnormality of the humeroradial joint
Child terms with annotated genes: Anterolateral radial head dislocation (1); Anterior radial head dislocation (1); Ulnar radial head dislocation (1)

Genes with this phenotype in their diseases (47):
- SRCAP (Snf2 related CREBBP activator protein): Floating-Harbor syndrome (OMIM:136140, 1/9); Floating-Harbor syndrome (ORPHA:2044, occasional)
- PPFIA3 (PPFI scaffold protein A3): PPFIA3-related neurodevelopmental disorder (OMIM:621122, 1/1)
- ALDH3A2 (aldehyde dehydrogenase 3 family member A2): Sjögren-Larsson syndrome (ORPHA:816, very rare)
- COL5A2 (collagen type V alpha 2 chain): Classical Ehlers-Danlos syndrome (ORPHA:287, occasional)
- CDC45 (cell division cycle 45): Meier-Gorlin syndrome 7 (OMIM:617063, 2/15)
- ARID1B (AT-rich interaction domain 1B): Coffin-Siris syndrome 1 (OMIM:135900)
- CD96 (CD96 molecule): C syndrome (OMIM:211750); C syndrome (ORPHA:1308, frequent)
- ROR2 (ROR family WNT receptor 2): autosomal recessive Robinow syndrome (OMIM:268310, 1/2)
- NOTCH2 (notch receptor 2): acroosteolysis dominant type (OMIM:102500)
- SCARF2 (scavenger receptor class F member 2): van den Ende-Gupta syndrome (OMIM:600920); Van den Ende-Gupta syndrome (ORPHA:2460, frequent)
- ERI1 (exoribonuclease 1): spondyloepimetaphyseal dysplasia, Guo-Campeau type (OMIM:620663, 2/2)
- BMP1 (bone morphogenetic protein 1): osteogenesis imperfecta type 13 (OMIM:614856, occasional)
- B3GAT3 (beta-1,3-glucuronyltransferase 3): Larsen-like syndrome, B3GAT3 type (OMIM:245600, 3/5)
- FZD2 (frizzled class receptor 2): autosomal dominant omodysplasia (OMIM:164745, 1/2)
- B4GALT7 (beta-1,4-galactosyltransferase 7): Ehlers-Danlos syndrome, spondylodysplastic type, 1 (OMIM:130070, 17/31)
- COL5A1 (collagen type V alpha 1 chain): Classical Ehlers-Danlos syndrome (ORPHA:287, occasional)
- NOG (noggin): multiple synostoses syndrome 1 (OMIM:186500)
- SOX9 (SRY-box transcription factor 9): campomelic dysplasia (OMIM:114290, 2/5)
- KIF22 (kinesin family member 22): spondyloepimetaphyseal dysplasia with multiple dislocations (OMIM:603546)
- CLCN3 (Cl-/H+ antiporter 3): neurodevelopmental disorder with hypotonia and brain abnormalities (OMIM:619512, 1/11)
- FLNA (filamin A): frontometaphyseal dysplasia 1 (OMIM:305620, 1/11); Frontometaphyseal dysplasia (ORPHA:1826, frequent); otopalatodigital syndrome type 1 (OMIM:311300)
- ASXL1 (ASXL transcriptional regulator 1): Bohring-Opitz syndrome (OMIM:605039)
- CREBBP (CREB binding lysine acetyltransferase): Rubinstein-Taybi syndrome due to CREBBP mutations (OMIM:180849)
- ERCC1 (ERCC excision repair 1, endonuclease non-catalytic subunit): cerebrooculofacioskeletal syndrome 4 (OMIM:610758, 1/1)
- GSC (goosecoid homeobox): short stature-auditory canal atresia-mandibular hypoplasia-skeletal anomalies syndrome (OMIM:602471, 2/3)
- COL27A1 (collagen type XXVII alpha 1 chain): Steel syndrome (OMIM:615155, 1/2)
- NIPBL (NIPBL cohesin loading factor): Cornelia de Lange syndrome 1 (OMIM:122470)
- COL1A1 (collagen type I alpha 1 chain): Classical Ehlers-Danlos syndrome (ORPHA:287, occasional)
- TBX15 (T-box transcription factor 15): pelviscapular dysplasia (OMIM:260660)
- CHRNG (cholinergic receptor nicotinic gamma subunit): autosomal recessive multiple pterygium syndrome (OMIM:265000)
- EP300 (EP300 lysine acetyltransferase): Rubinstein-Taybi syndrome due to CREBBP mutations (OMIM:180849)
- LMX1B (LIM homeobox transcription factor 1 beta): Nail-patella syndrome (ORPHA:2614, occasional)
- AFF3 (ALF transcription elongation factor 3): KINSSHIP syndrome (OMIM:619297, 3/18)
- B3GALT6 (beta-1,3-galactosyltransferase 6): spondyloepimetaphyseal dysplasia with joint laxity, type 1, with or without fractures (OMIM:271640)
- DONSON (DNA replication fork stabilization factor DONSON): Meier-Gorlin syndrome 10 (OMIM:621528, 1/1); microcephaly, short stature, and limb abnormalities (OMIM:617604, 2/29)
- CHST3 (carbohydrate sulfotransferase 3): spondyloepiphyseal dysplasia with congenital joint dislocations (OMIM:143095, 6/6); Larsen-like syndrome, B3GAT3 type (OMIM:245600, 3/5)
- RNU4ATAC (RNA, U4atac small nuclear): Lowry-Wood syndrome (ORPHA:1824, occasional)
- ATR (ATR checkpoint kinase): Seckel syndrome 1 (OMIM:210600)
- WNT5A (Wnt family member 5A): autosomal dominant Robinow syndrome 1 (OMIM:180700, 2/6)
- EXTL3 (exostosin like glycosyltransferase 3): immunoskeletal dysplasia with neurodevelopmental abnormalities (OMIM:617425, 4/9)
- DVL1 (dishevelled segment polarity protein 1): autosomal dominant Robinow syndrome 1 (OMIM:180700, 2/6)
- SKI (SKI proto-oncogene): Shprintzen-Goldberg syndrome (OMIM:182212, 5/37)
- EXOC6B (exocyst complex component 6B): spondyloepimetaphyseal dysplasia with joint laxity, type 3 (OMIM:618395, 2/2)
- SLC39A13 (solute carrier family 39 member 13): Ehlers-Danlos syndrome, spondylodysplastic type, 3 (OMIM:612350, 3/6)
- MAP3K7 (mitogen-activated protein kinase kinase kinase 7): frontometaphyseal dysplasia 2 (OMIM:617137, 18/18); Frontometaphyseal dysplasia (ORPHA:1826, frequent)
- L1CAM (L1 cell adhesion molecule): X-linked complicated corpus callosum dysgenesis (OMIM:304100, 1/2)
- PRKAR1A (protein kinase cAMP-dependent type I regulatory subunit alpha): Acrodysostosis 1 with or without hormone resistance (OMIM:101800)

Further genes annotated to more specific terms (3):
- IFITM5 (interferon induced transmembrane protein 5)
- GPC6 (glypican 6)
- SHOX (SHOX homeobox)
